Disease: Middle East respiratory syndrome
Species: Xenopus laevis
Database: Alliance of Genome Resources disease annotations
Description: A Coronavirus infectious disease that is characterized by severe respiratory illness, including fever, cough, and shortness of breath and that has material basis in Middle East respiratory syndrome-related coronavirus (MERS-CoV, Betacoronavirus cameli).
Identifier: DOID:0080642
Synonyms: MERS; MERS (Middle East respiratory syndrome)
Parent terms: is a Coronavirus infectious disease
Evidence codes: IEA electronic annotation

Associated genes (2):
- dpp4.L (dipeptidyl-peptidase 4 L homeolog): implicated via orthology, IEA based on DPP4 (Hsa)
- dpp4.S (dipeptidyl-peptidase 4 S homeolog): implicated via orthology, IEA based on DPP4 (Hsa)
